# 19454749-Table2

Organism: Homo sapiens
Source: Harmonizome dataset GeneSigDB Published Gene Signatures
Set type: PubMedID
Association: gene-PubMedID associations by PubMedID of publication reporting gene signature
Measurement: association by data aggregation

Genes (32):
- CTSC (cathepsin C)
- EPAS1 (endothelial PAS domain protein 1)
- RTN3 (reticulon 3)
- MAPRE2 (microtubule associated protein RP/EB family member 2)
- CAT (catalase)
- TCEAL4 (transcription elongation factor A like 4)
- NME1 (NME/NM23 nucleoside diphosphate kinase 1)
- HLA-DMB (major histocompatibility complex, class II, DM beta)
- VCL (vinculin)
- PECAM1 (platelet and endothelial cell adhesion molecule 1)
- TFRC (transferrin receptor)
- PLA2G15 (phospholipase A2 group XV)
- ST3GAL5 (ST3 beta-galactoside alpha-2,3-sialyltransferase 5)
- HIF1A (hypoxia inducible factor 1 subunit alpha)
- PRCP (prolylcarboxypeptidase)
- ACAT1 (acetyl-CoA acetyltransferase 1)
- LSM7 (LSM7 homolog, U6 small nuclear RNA and mRNA degradation associated)
- SPARC (secreted protein acidic and cysteine rich)
- SRM (spermidine synthase)
- TOMM22 (translocase of outer mitochondrial membrane 22)
- ST6GAL1 (ST6 beta-galactoside alpha-2,6-sialyltransferase 1)
- POLE3 (DNA polymerase epsilon 3, accessory subunit)
- PDHB (pyruvate dehydrogenase E1 subunit beta)
- PSEN2 (presenilin 2)
- PRDX6 (peroxiredoxin 6)
- TNFSF13B (TNF superfamily member 13b)
- TLR4 (toll like receptor 4)
- SLC17A5 (solute carrier family 17 member 5)
- MRPL3 (mitochondrial ribosomal protein L3)
- CD36 (CD36 molecule (CD36 blood group))
- PEPD (peptidase D)
- RASGRP3 (RAS guanyl releasing protein 3)

Study: PMID:19454749
Link: http://genesigdb.org/genesigdb/signaturedetail.jsp?signatureId=19454749-Table2
